T Lymphocytes
Homo sapiens, Enrichr library Enrichr Users Contributed Lists 2020

Set type: gene lists contributed by users
Resource: https://maayanlab.cloud/Enrichr

Genes (354):
ABCF1, ACOT13, ADA, ADAR, ADRM1, AHSA1, AIM2, ALAS1, AMOTL2, APBA3, ARMCX2, ASF1B, ASPM, ATIC, AURKA, B3GAT3, BANF1, BDH2, BIRC5, BLNK, BOP1, BRCA1, BST2, C1QB, CALM3,
CASP7, CAV1, CCDC51, CCDC68, CCKBR, CCNA2, CCNB1, CCNB2, CCR5, CD180, CD19, CD38, CDC20, CDC25A, CDC45, CDC7, CDCA8, CDK1, CDKN3, CDT1, CEACAM1, CEACAM5, CEACAM6, CEACAM7, CENPA,
CENPE, CENPN, CEP55, CHMP5, CHST12, CISD1, CISH, CLDN5, CLGN, CNP, CPSF4, CTBP1, CXCL13, CYP2C18, CYP2C19, CYP2C9, DACT1, DCTPP1, DDX60, DENND2D, DFFA, DHCR24, DHRS7B, DHX58, DLGAP5,
DRAP1, DTL, E2F1, EIF2AK2, EIF2S2, EIF6, EMP2, ENPP2, EXO1, EXOSC5, EZH2, FABP5, FABP5P3, FANCI, FAR2, FARSA, FLOT1, FOXM1, GBP1, GBP2, GBP3, GEMIN7, GIMAP4, GINS1, GLRX,
GMPR, GNAI1, GNPDA1, GPC3, GPR171, GSDMD, HESX1, HMMR, ICAM2, IDH2, IFI27, IFI27L1, IFI27L2, IFI35, IFI44, IFI44L, IFIT1, IFIT1B, IFIT2, IFIT3, IFITM1, IFITM2, IFITM3, IFNAR1, IGHA1,
IGHA2, IGHD, IGHG1, IGHG2, IGHG3, IGHG4, IGHM, IGKC, IKBKE, IL12RB2, IPO4, IRF7, IRF9, IRS1, ISG15, ISG20, KCNS3, KIAA0040, KIF11, KIF20A, KIFC1, KLHDC8A, KLK8, LAG3, LAMP3,
LAP3, LGALS3BP, LGALS9, LGALS9B, LGALS9C, LIMD2, LIMK1, LSM2, LTA, LXN, LY6E, MANF, MAP2, MCM4, MCM7, MELK, MKI67, MKRN3, MLEC, MNDA, MRM1, MRPL42, MRPS18B, MRPS31, MT1X,
MT2A, MTHFD1, MTX2, MX1, MX2, MYB, MYH8, MYL4, MYL6B, MZB1, NAPA, NCAPD2, NCAPG, NDUFA8, NDUFAF1, NDUFAF3, NME1, NMI, NMT1, NOC4L, NOP10, NT5DC2, NTHL1, NUSAP1, OAS1,
OAS2, OAS3, OASL, OIP5, OLFML2A, ORMDL2, OTOF, P2RX5, PA2G4, PAQR4, PARP11, PARP12, PARP4, PAX4, PBK, PDLIM1, PEF1, PGAP1, PHF11, PLA2R1, PLAC8, PLOD2, PLS3, PLSCR1, PML,
POLE2, PPID, PRDX4, PRKD2, PRKX, PRKY, PRMT5, PRODH, PRPS2, PSAT1, PSG1, PSG3, PSG4, PSG6, PSG7, PSG8, PSG9, PSMA4, PSMA7, PSMB10, PSMB8, PSMB9, PSME2, PTGIR, PTPRCAP,
PTTG1, PTTG2, PTTG3P, PVRIG, PYHIN1, RACGAP1, RASGRP3, RBX1, RFX5, RLN1, RLN2, RNASE2, RNASE3, RNF39, RPH3AL, RPP40, RPRM, RRM2, RSAD2, RTP4, RWDD2B, SAMD4A, SCCPDH, SCO2, SEC22B,
SELL, SERF2, SHCBP1, SIGLEC1, SIGLEC24P, SIGLECL1, SIX5, SLAMF7, SLC36A1, SMAD1, SOCS2, SOX4, SOX9, SP100, SP110, SPAG6, SPATS2L, SPTLC1, SRCAP, SRM, SRR, STAG3, STARD7, STAT1, STMN1,
STX7, SZT2, TAP1, TAPBPL, TBXA2R, TDRD7, TFPT, TK1, TMEM140, TMOD1, TMX2, TNFRSF13B, TNFRSF17, TNFSF10, TOP2A, TPSAB1, TPSB2, TPX2, TRAF4, TRAFD1, TRAK2, TRANK1, TREX1, TRIM21, TRIM25,
TRIM27, TRIP6, TRMT1L, TUBG1, TWIST1, TXNDC9, TYMS, UBE2C, UBE2L3, UBE2L5, UBE2L6, UCHL3, UCK2, UFSP2, UNC45A, UNG, USP18, USP41P, USP6NL, VPS72, WFDC1, XAF1, XIST, ZBP1, ZNF428,
ZNF593, ZRSR2, ZRSR2P1, ZWINT
